Organism: Danio rerio
Source: Alliance of Genome Resources disease annotations
Evidence codes: IEA electronic annotation

Associated genes (1):
- tmem132e (transmembrane protein 132E): implicated via orthology, IEA based on TMEM132E (Hsa)

Disease: autosomal recessive nonsyndromic deafness 99
An autosomal recessive nonsyndromic deafness characterized by prelingual, severe to profound sensorineural hearing loss without vestibular dysfunction that has material basis in homozygous or compound heterozygous mutation in the TMEM132E gene on chromosome 17q12.
Identifier: DOID:0111634
Synonyms: autosomal recessive deafness 99; DFNB99; HEARING LOSS, AUTOSOMAL RECESSIVE 99
Parent terms: is a autosomal recessive nonsyndromic deafness
